microRNA set: positive regulation of DNA-templated transcription initiation (GO:2000144)
Species: Rattus norvegicus
Database: miEAA, GO Annotations indirect mature

microRNAs (3):
rno-miR-203a-3p, rno-miR-182, rno-miR-96-5p
